Organism: Xenopus laevis
Source: Gene Ontology annotations
Aspect: biological process
Evidence codes: IEA electronic annotation

Genes annotated directly (2):
- eda.L (ectodysplasin A L homeolog): acts upstream of or within, IEA
- eda.S (ectodysplasin A S homeolog): acts upstream of or within, IEA

GO term: regulation of non-canonical NF-kappaB signal transduction
Any process that modulates the frequency, rate or extent of the non-canonical NF-kappaB signaling cascade.
Identifier: GO:1901222
Synonyms: regulation of NIK/NF-kappaB cascade; regulation of NIK/NF-kappaB signaling; regulation of non-canonical NF-KB signaling; regulation of noncanonical NF-kappaB signaling; regulation of noncanonical nuclear factor kappaB (NF-kappaB) pathway
Parent terms: is a regulation of intracellular signal transduction
Regulates: regulates non-canonical NF-kappaB signal transduction
